Organism: Mus musculus (genes given as human orthologs)
Source: Harmonizome dataset Allen Brain Atlas Adult Mouse Brain Tissue Gene Expression Profiles
Set type: tissue
Association: gene-tissue associations by differential expression of gene across tissues
Measurement: gene expression by in situ hybridization

High expression (850):
ZNF462, NIPA1, ARMC10, NUDT22, AURKB, TBKBP1, PTCHD1, OR2T6, TMEM169, LOC101929469, GP2, RPF1, CLYBL, GNPNAT1, MRPL46, IHO1, ALG2, TENT5D, ANGPTL1, MLLT11, PTPMT1, SPOPL, AURKA, OR13A1, PLSCR5,
JKAMP, PTPRT, FIG4, NEK6, HEATR5A, PMEL, GSR, KCNJ8, KRTCAP2, PARVB, GTF3A, PALB2, GALNT12, EXOG, ITGAE, SERPINF1, SHOX2, TWNK, FUT4, MSMO1, ANKRD28, CRH, CCDC61, PRSS38, ZC2HC1C,
GPR45, NDUFA8, RTKN, NDUFA2, VDAC1, TSHZ2, GPR82, DYNC1LI2, GABRA6, PNPLA7, LSM14B, DNAJC5B, OR2C1, MCM9, POU4F3, PAM16, CCNDBP1, GGCT, PPP1R3A, PARN, UTP3, ESD, ZC3H6, AWAT1, DPYSL4,
KISS1, LRP11, FADS3, LIPM, SGSM3, AVL9, NDUFAF2, SNCG, GUCY1A2, SNX22, KLHL15, TMF1, PHB2, TMEM150C, MAP3K20, PAQR8, CCDC34, EIF3D, FRS3, CD5, CABYR, TOPBP1, TEKT4, DNAL1, RIT2,
MAN1B1, SLC38A9, POLR2B, BTD, IRAK1BP1, SNRPD2, SEMA4F, ARID1A, TMC1, BAZ2B, LY86, ARHGAP28, COPS5, GCNT3, CPSF2, GATAD1, KRTAP15-1, PSMA7, WDR45, FDPS, LOXL3, POP7, ABCC2, STAC, L3HYPDH,
ACSL1, AJAP1, SFN, ALOX5, ZNF408, TIMM22, METTL26, ANO2, TUT4, SH3PXD2A, EDEM1, C8orf74, SNRNP35, UBQLN3, TCFL5, NEURL4, THOC5, ADCY3, ITGA11, FOXI1, RUNX1, KRT31, MOK, TMEM41B, FGGY,
ISCU, CHURC1, CASP8AP2, PNRC1, POU4F1, FGF13, CD164, PIGW, ATP5MC3, ELF4, NUDT12, STARD4, HOXD10, WNT2B, H1-8, BMPR2, PDCL3, TNNI3K, EIF4G1, MIX23, BMPR1B, TEFM, CD300LG, KCNG1, F7,
TMEM54, FAM170A, NFAM1, GPRIN2, ALX1, EMILIN3, SLCO6A1, CAMSAP3, SCN9A, ATG12, GBE1, PARPBP, ERAP1, DNAJA1, MAP1LC3A, UBE3C, DNAH11, CSTB, MDGA1, GPR139, PTPN18, EMD, SLC10A5, NOX1, ABTB2,
THUMPD2, GTSE1, AIPL1, IL12RB1, C1orf210, SPRR1A, PDCD6, PCSK4, DNAJB7, TSSC4, BIN3, LRRIQ4, LDHD, ENGASE, HOXA4, DPH7, NOC3L, REM1, SAXO1, GPR37, SMIM14, SELENOI, OR51D1, CDKN2B, SMAP2,
MYL12B, TMEM170A, C1QTNF9B, NCOA4, NDUFS8, FBXO28, DENND3, KXD1, TMEM114, STX17, POU2F3, MDC1, OVCA2, IFNGR1, MOCS2, ERP27, ADAMTS10, KCNA3, FBXW8, MUS81, MPP4, LRRC10B, ZNF639, PLK1, FMN1,
GJD2, ELP3, MFSD12, C1QBP, XCL1, RNF7, PSME2, PEX5L, LRRC8A, SYCP3, DSG2, RIMS4, ADIPOR2, DENND5A, KLRG1, SLCO3A1, FXR1, MAP4K5, PRMT7, PHKB, SELENOV, PAPSS2, PUS3, GAB3, IFT54,
CLTA, HOXD4, ZMYND8, IL20RA, CXCL16, MCCC1, FAM170B, CRTAC1, STK3, FJX1, CIMAP1D, GNG11, FRRS1, MSTO1, LHX5, TTC9, APBB2, DMBT1, SNAP91, TRIB1, TRAF5, ANKRD35, TRMT112, MSH6, SPMAP2L,
ORC3, RAN, RUFY4, INSIG1, EIF3F, TMCO1, DMRTA1, PLXNA3, NANOG, MAGEB18, DDX11, KLB, CHP1, LRMDA, C10orf88, REEP5, DNAJC3, AGPAT3, VSNL1, LMX1B, SMU1, TIGD4, MEPE, RNF115, LPAR3,
GTF2B, PSMD12, NDUFAF1, ATPSCKMT, SLC35B2, RCC2, NRCAM, FIGNL1, MAGT1, PLA1A, SPON2, SRD5A3, BLTP3A, NUDCD1, RAB11FIP5, LDLR, CXCL3, PCYT1A, CCKAR, OR10J5, TSHB, GALNT15, AIF1, RPS27A, HOXD3,
RTN4IP1, COL24A1, POLDIP2, COPA, MTAP, AQR, SULT4A1, COPS6, DPT, HARS2, SLC2A4, BPNT2, LOC100129361, PRDM14, ANTKMT, PCNX3, THTPA, FGFR2, PTDSS1, SGPP1, HLX, CNDP1, PHF20, JMJD8, CCR6,
PIP4P2, YPEL5, HMBOX1, GBA1, SEPTIN7, LGR5, UBE2V2, ABCD4, CD74, NDUFB2, CUL5, TMPRSS11F, TAS1R3, CNIH3, STC1, DSTN, RAB20, CDC16, M6PR, APBB3, GTF3C5, LAX1, PSMD13, OLIG3, MMAA,
ASAH2, SPATA7, LETM1, PPIL1, C18orf32, RASSF2, VEPH1, PKD1L2, TADA2B, ACSM5, YWHAH, ZC3H12C, BIN1, APCS, ENPP4, PFKFB1, RCL1, POLR3A, KANSL2, KIF1A, TMUB2, SUPT3H, ANKRD55, EIF5, BTBD1,
DGKE, EPRS1, THADA, BPIFA2, ABHD10, RNF151, RASGRP3, CLTC, OAZ2, GPSM3, XPNPEP2, ST8SIA4, SACK1H, COPS3, CBX8, SLA, IGSF3, RRAGC, OGFOD3, NFKBIE, NDUFA1, LHX4, RTTN, SYDE2, AGO2,
PRORP, PIF1, PIP4P1, G6PD, EEF1A1, COX7B, ADAMTSL2, TRPV1, TSPYL5, TAF1D, EIF4EBP3, GREB1L, PPP1R11, COPRS, CATSPERB, KIF13B, GPATCH2L, GUK1, PGM1, MRPL39, MYRFL, EPPIN-WFDC6, BEX3, BACE1, EIF1B,
ATRAID, NEFL, SLC25A11, PCSK7, C3orf38, TLE6, SDHD, JUNB, RAX, SLC25A31, RANBP1, TMEM250, AXIN1, OR51E1, LOC100129924, STARD10, SPATA20, SCTR, UTP15, SETD7, SLC34A1, VDAC3, ATP5PB, ACP6, PDE6D,
C2CD4C, C16orf78, CRLF2, EEF2, ATP5F1A, COX6A1, BPIFA3, ANAPC2, KRT26, ERMP1, HDHD3, QPRT, ZNF438, NUP133, GFI1B, CERT1, APC2, HAX1, DMWD, RAD9B, LMO2, LPIN1, TAFA5, CD80, BIVM,
ATP9B, PNP, USO1, GPHB5, PLAA, CCNH, TRAK1, CDC42EP5, TAS2R4, MYDGF, KCP, BCAP31, KRT35, GFRA3, PATL2, DHRS13, ATP8A2, POLR1C, MRPL30, SLC6A15, BRAP, TXNDC8, KRT32, FHIT, APLNR,
USP50, ACACA, C3orf52, GRIN3B, UBASH3A, SLC22A13, KCNJ12, ATP6V1H, MKI67, FCF1, SACK1E, GBX2, MAST4, CNTN1, ESS2, RAB29, SH3BGRL2, KANK1, USP49, PRODH2, PDRG1, CCDC110, FAM124B, LRP2BP, FAM209B,
PRSS35, ACTA2, KANK3, IL1R2, PLCL1, ZNF397, MPI, FRMD4B, PIGP, OSGIN1, VCP, ATP6V1A, PCGF3, TMEM11, TULP4, WASHC1, PLAAT3, ENTREP1, FBXO27, COPB2, SGO2, TAS2R38, TCP11L1, SCARB1, PSENEN,
ME1, SLC2A5, ACOT8, TXNRD3, TLE5, TPH2, HACD1, SMOC2, GAS1, HSF4, MYH7, CIMAP1A, PRKCSH, HAPLN2, MTREX, ZNF750, SLC51A, FBXO17, ABRAXAS2, S100A10, C2orf42, PPIL4, PM20D2, SPATC1L, IL17RC,
C8orf58, CCT8, PLK3, ELOVL1, SH2D7, FARSB, MAFG, ZNF786, PDK3, PRPF18, PTPN20, OASL, UBE2N, PIK3C3, GABPB2, RRAS, BMP5, OCIAD1, UTP14A, LAMP1, SFRP1, TTC27, SLC33A1, EPB41L3, NACA,
VEGFB, SKP2, BACH2, IFT22, PSMB6, SIGLEC9, ELAC2, EFR3B, PTGDR2, LNPK, KLC4, NECAB2, SLC23A3, CARMIL2, RABEP2, ERAS, DCTD, NSUN6, LIG3, TMEM184C, TBX21, NMU, VPS37A, SLC7A1, WARS1,
UPK1B, GABRG1, SIRT2, DTD1, IRAK1, EEA1, WDR25, GAB2, TAFAZZIN, IRF7, NR1H3, SDR16C5, AICDA, TMEM202, RNF166, RAP2C, EFHD1, MLXIPL, LONP2, CHMP1A, EMP1, ATP1B4, PPCS, TRAPPC3L, UBR4,
CLIC5, SLC6A9, UBE2O, ABHD11, FBXO44, CREB3L1, SFRP4, ZDHHC21, TXN, MC3R, MARCHF5, GIMAP4, ATP6V1B2, FGL2, CEP164, PCDHB16, CCDC177, TMC2, DYNLT3, GAB1, SUOX, KCNE3, VRTN, DSE, VPREB3,
TAF13, ZFYVE16, HK1, RGS19, CYB5B, ARHGAP42, UCK1, ZWINT, TMEM60, BDKRB2, KAT8, SELENOT, WBP2NL, ABCA4, PAG1, WDR18, CTRL, MYB, SLC35F6, AOC3, AP1G1, SLC68A1, RIBC1, ZNF251, VSX2,
PLLP, TAT, SCEL, PCBP3, PEAR1, KLHDC8A, RBM44, TRAPPC5, LRWD1, TAF11, NUP62, SPEN, NME5, H1-2, CNTD1, MUM1, SNAPC1, SCRN3, SPDL1, PLIN4, CHLSN, KCNE2, NFE2L2, DENND2C, DERL3,
CMSS1, SCNN1G, PSMD2, MED4, GRAMD2B, SPMAP2, SCARB2, PPIA, AMPD3, CCDC47, UBE3A, PADI1, GEMIN5, NR0B2, MTBP, LCA5L, HSPB1, MMP15, SNX5, POT1, SEZ6L2, KLF7, DRC10, UBE2Z, POU2F1,
ZNF341, UROD, NEK3, CFAP298, FMC1, B3GNT8, NPHP4, FOLR2, ITGB1BP1, DET1, LCN9, KCNA6, DECR1, APLP1, RBBP5, TGM4, PTK7, PKDREJ, UBE2G2, ACTC1, H3C8, KLHL25, RSAD2, SLC25A17, EVA1B,
SLC39A9, GPR26, HDAC5, NOL7, ENO1, PRKRA, CSNK1G2, CELSR1, DNMT3B, GYG1, TAAR6, FOXO4, ARHGDIG, RAB13, MRPL32, ABCC5, LGI2, FAM193A, SFRP2, IRF9, EPS15L1, TTC34, ZBTB21, DDX1, CLDN12

Low expression (730):
HVCN1, HSF5, PCED1B, TRIM60, PLAT, SEC22A, WIPI1, FGFR4, GLRX2, POGK, NUP107, ZBTB5, EMSY, TPK1, MAD2L2, PAX1, LCN2, NME6, FMOD, SMTNL1, AGBL4, UACA, SLC39A4, ATAD3A, MRC1,
EEPD1, TMEM150A, CSPG4, WNT10A, TAF6L, EYA3, RAI2, PRDM16, ANKRD26, FAM133B, AMOTL2, LYSMD4, POFUT3, ENPP1, ZC3H12D, EMILIN1, ARHGDIB, NTN1, UNC13B, ACR, E2F7, TRIL, SEMA3F, FGFBP1, CBFA2T3,
PELP1, BCAR3, CDNF, FAM81A, TP53I11, CCDC166, EDNRB, C11orf68, OR14J1, ZMYND10, BICDL2, SIX2, DCHS1, RNF141, B2M, GLYCTK, NIBAN2, ASRGL1, FAM161B, FAM20A, POLA2, ELL, CCNB3, RRS1, QRFPR,
CCDC157, WWTR1, ERRFI1, U2AF2, TBC1D10A, GATD1, AGBL5, CENPE, ABHD13, UBR7, ANKRD27, SLC7A11, ITGAM, CTPS2, ART1, MYOG, ST8SIA2, SIGLECL1, PGLS, ST3GAL2, OLR1, TUBGCP2, CDX1, IQGAP3, CYSLTR2,
DNAH1, TSNAXIP1, CD151, PIGL, KDM3A, RAP2B, RCN3, CEMIP, CCDC60, DTX4, DRD3, WBP11, FLNC, CXCR5, KCNIP3, RAPGEFL1, HTRA3, TWSG1, LRP5, ARHGAP9, SLC25A45, CHRND, IP6K3, VWA3B, GXYLT1,
TNPO1, ICAM5, PSMD14, TMEM86A, SUGCT, NARF, INTS14, PPDPF, TMEM167B, C9orf78, MXRA8, PTPN21, TIA1, ARPC2, FOSB, CERS6, PTK2, IFNLR1, CD2, GFRA2, TMIE, ZWILCH, SERPINF2, MSC, EN2,
KIF2B, GRIK2, BMPR1A, ACOT2, OSBPL2, DCLRE1A, CMKLR1, C1QTNF4, ZGPAT, THBS1, KCNJ1, UBTD1, MAZ, NCKAP5, SLC16A2, SYS1, STX3, ETV4, SIGLEC1, TGM1, EFHC1, CACFD1, PRKCQ, CIC, MRPL53,
RGL2, SETD3, DEPDC1, TRIM17, DOCK6, PSORS1C2, ELK4, INTS6, DGKH, SVEP1, PER2, HOATZ, IFRD1, HLA-A, SUGP2, ZFAND3, KCNK16, MNT, PLEKHH2, CARF, TMEM222, CCDC73, ALG8, ASPSCR1, MICOS13,
RITA1, C1QA, CIRBP, TMEM132A, AMZ2, PIGS, DCTN5, PLEC, METTL25B, PLXDC1, ARL13B, C1QC, CLEC7A, GPR151, FBXO4, BCAP29, MATR3, NAA35, MAP10, TCF4, OXNAD1, IFFO2, MAFF, BFSP2, GJC1,
RASL12, CYBA, IRF2BP1, CHL1, CAPG, H2BW2, TSPAN15, CTDSPL2, WNT3A, RBM8A, LOC646862, MAK16, NUDT2, CDPF1, DNAI4, MAPKAPK5, MCL1, LPP, GUF1, PRSS58, ELP6, CYB561, NUSAP1, FAM167A, DAPP1,
FZD7, ZNF445, KIAA1191, RTBDN, UQCC6, MPLKIP, KALRN, SNX18, NUP214, RSL24D1, WHR1, PRKG1, TRIT1, SLC9A2, PRDM11, ADRB1, CTU1, CACNG3, DEF8, GAL3ST3, GAPT, CDCP2, CADM1, FBLN2, RAB8B,
TAF4, KLRG2, PKP4, ARHGAP29, PCDHGB5, HNRNPDL, PROKR1, ZNF426, KCNK5, ANKRD45, ZNF335, TRMT10C, PSMC3IP, SLC12A9, AOAH, AEBP2, KCNK4, SYT14, CCAR2, SIRT7, CASZ1, UBL7, OOEP, LSM11, ORC1,
ZNF436, ATF7IP, FBH1, ENG, NPC2, ARHGAP31, BANP, TES, FAM32A, PHF1, CRY1, PCED1A, HNRNPLL, EPS8L1, WDR45B, ANKRD53, TIGD3, ACOT1, CLPB, HSD17B4, CLK4, KLF14, PPIF, HEBP1, ANGEL1,
ZBTB34, SARM1, RAC2, KLHL42, NNAT, PAWR, NGF, GNAI2, KY, DDX41, MED30, RO60, SPIB, MARK3, KCTD11, MPRIP, MMRN1, RHOT2, GAPVD1, ACOT9, DYNLT1, MOSPD2, MARCHF9, NPEPPS, MBOAT2,
SMIM24, CSN3, TMEM174, LTBP4, TVP23B, CPOX, PRSS16, PTPRZ1, SLC30A2, NEU3, MSX2, PDE6H, CDK5R2, NEUROG3, FLOT1, IL38, ZGRF1, SEC14L4, MCCC2, C11orf65, PODNL1, INTS13, RBM12, AGBL3, LRRC2,
TBL3, MTMR4, MTA2, CHRNG, HEPH, TFEB, GRIN2B, FCMR, TNRC18, DMRTC2, TRANK1, IL18R1, TRIM40, CCDC169, CWC27, ARK2C, MIF4GD, SPMIP5, CHD1L, DYNLRB2, RFC2, KCNK18, PPP1R17, PFKP, GMNC,
ARHGAP23, SLC16A11, GGA1, FERD3L, ARMCX1, ARK2N, CEBPD, PRRT4, PARP8, TARDBP, ICOS, PTN, DNHD1, ZNF646, FST, MFNG, TOGARAM2, HMG20A, OSBPL10, SPTBN4, ITPRID1, GIT2, CTSA, PKD2, PCDHGA9,
TEX9, SIKE1, MRPL38, IL12RB2, ZC3H12A, BCL7A, CTCF, TBC1D8, REV1, CNNM4, UGT1A1, CABP5, FBXO21, RNF133, RFX4, CYP27B1, USP30, LAMA5, FADD, ATXN3, MAGI2, CROCC, MRI1, VPS9D1, MAIP1,
CCDC9, TECRL, CD93, NHERF1, DLGAP1, VWA2, SDC3, XRCC1, MMP12, PARP6, BBS9, MTCL1, RPL37, MPIG6B, CALR, GSK3B, CDK5RAP3, MRTFB, PIGA, DSCC1, ARSI, ACTRT2, PLA2G3, SMOX, CENPC,
LIPN, MUC6, PALLD, ZSWIM5, CPT1B, C15orf40, BRI3BP, RRP9, FAM161A, VPS37D, HS2ST1, KDELR1, HNRNPU, SFRP5, TNFRSF17, USP37, MEGF10, SPAG7, MEF2A, GPBP1, CHTF8, RNF145, SH2D5, CHRNA10, RPL22,
PSRC1, CXXC1, SAMD14, SEC14L2, KCNMB4, LENEP, RAC1, EXD2, XRCC2, DERL1, EHHADH, MMP13, HPD, BEND7, GSG1L, CD3D, NR0B1, ABR, MINDY2, SHISA7, NEUROG1, PLOD2, OAF, EPHX2, PHF14,
CARS1, THBS4, MXD4, IFRD2, CNTROB, CES3, PPP1R16B, CLCA2, WNT5A, KIRREL1, TANC2, PALM, MACROH2A1, PIWIL2, BCLAF1, RNF25, BCL2L14, TNFRSF1A, POLR1D, SBF1, CTSE, PXMP2, PIP5K1C, TRPS1, SPPL3,
CNIH4, NUP35, SENP6, POLR2D, C2orf80, CAV2, CCDC39, PPP1R3C, PLCD3, STXBP5, TMEM26, BAZ1B, SGCA, SLC35G6, SMPDL3B, EGR1, GZMH, IL25, KLHL30, RPS19BP1, BMP1, SLC35C1, PDLIM4, RUNX2, ZNF638,
RPTOR, SH3GL2, ZNF319, CD6, BCAM, WDR83, PRDM1, KCNC1, WNT5B, GPR137C, STRA8, OXTR, R3HDML, BPTF, MAP3K6, IL23A, CFAP410, ABCE1, SCN5A, LDB2, SLC3A1, MRPS10, ETS2, MLLT1, BBIP1,
SMARCAD1, PDZRN4, ATAT1, MTG2, NOBOX, NOP14, MYO9A, SPATA46, TENT4B, IVNS1ABP, RICTOR, FBXL20, PLAU, ATXN1, RIPK1, NR4A3, PSD3, SCP2, DLG4, PTPRK, GRIA2, DPY30, SYT16, RNASE13, KCNJ9,
SLC60A1, PABIR1, PHC1, CCNK, CUEDC1, SARS2, LRRC61, IL10, PHC2, GZF1, MMP25, ARG2, ROM1, SYK, RPP25L, SLC35F5, SMARCE1, USP27X, GEN1, ZMAT1, PRPF19, VOPP1, HCFC2, TET3, AGPAT1,
RPS6KB2, RSPH6A, ECHDC2, ZFP36, NGEF, CYB5R2, STAMBP, MEF2D, HOXA10, IRX6, POLR3D, CFAP90, TIMM9, TAF3, FGD3, KIF16B, BLK, CNOT2, SMYD5, TTYH1, CTXN1, TDRD6, AMBRA1, PDXP, ECE1,
FGF17, SYT6, CARD6, GORAB, SPRY2, SOFU1, MACC1, MON1B, A4GALT, FAM107A, PIK3R2, BTLA, RAD23B, ARFGAP1, ZNF394, KIRREL3, CDK13, SPATA6, PLPP6, ODAPH, TTPAL, HHEX, NAT14, ITM2A, TRAPPC6A,
CCDC33, A4GNT, SEC13, BROX, IFITM5, SOBP, DDX18, TOE1, MLIP, EIF4E, TIMMDC1, PLCG1, IQCC, PRKCG, DGAT2, SETD1A, TAF1A, SPPL2C, ZC3H18, NMD3, NRM, AVEN, SLC27A1, TJP2, CDK7,
MMP2, GLI3, ITGB3, TEP1, EIF4E3

Gene set: intermediate stratum of r8BM
